Organism: Saccharomyces cerevisiae S288C
Source: Gene Ontology annotations
Aspect: biological process
Evidence codes: IBA biological aspect of ancestor

Genes annotated directly (2):
- SAP1 (putative AAA family ATPase SAP1): involved in, IBA
- YTA6 (putative AAA family ATPase YTA6): involved in, IBA

GO term: microtubule severing
The process in which a microtubule is broken down into smaller segments. Severing enzymes remove dimers from the middle of the filament to create new ends, unlike depolymerizing kinesins that use ATP to uncap microtubules at their ends.
Identifier: GO:0051013
Parent terms: is a microtubule cytoskeleton organization
